Gene list: golgi vesicle transport
Species: Homo sapiens
Database: Harmonizome dataset GO Biological Process Annotations 2015
Description: The directed movement of substances into, out of or within the Golgi apparatus, mediated by vesicles. (Gene Ontology, GO_0048193)
Link: http://amigo.geneontology.org/amigo/term/GO:0048193
Set type: biological process

Genes (217):
COPB2, SPIRE1, SEC22B, PREB, SCAMP3, ARCN1, COPE, STX18, GOLPH3, OSBPL5, SURF4, LMAN2L, NAPA, SAR1B, RAB2A, YKT6, ARF1, COPG1, SNX2, COG3, VTI1A, ARFGEF2, SLC30A6, DTNBP1, WHAMM,
COPZ1, CHIC2, STX16, VAMP5, LAMP1, SNAP23, ARL1, VAMP8, ANKFY1, CLTA, ATP9A, RAB6C, RAB31, AP1M2, AMN, NSF, TMED9, MYO5A, STX5, ANK1, KIF1C, RP2, SEC24A, BLOC1S4, AP4M1,
VAPB, KLHL20, BLZF1, COG4, SEC23A, EXOC5, AP1B1, CLTC, TRAPPC8, CCDC22, RAB6B, BBS1, GOLGA5, BLOC1S6, RAB1A, GCC2, RGPD1, SORL1, TRAPPC2, USO1, FTL, SPTBN1, AP1G1, TRAPPC4, CREB3L2,
KIF13A, RAB29, ATL2, CLINT1, LMF1, TAPBP, VPS35L, FTH1, CUL3, STX4, COG6, COPG2, VTI1B, COPA, TRAPPC10, BCAP29, ARRB1, RER1, TRAPPC1, AP1S3, AP1S1, RGPD8, ARFRP1, RGPD3, COPB1,
RAB34, GOPC, LLGL1, MPPE1, SH3D19, NAPG, RGPD4, ANK3, PACS1, GOSR1, BET1, SORT1, BLOC1S1, UVRAG, SCAMP1, COMMD1, RAB26, KRT18, SEC24B, GOLGA1, BLOC1S3, TRIP11, SYS1, SEC22C, COG1,
TRAPPC2L, AP2A1, SEC31A, USE1, ATL3, KLHL12, SGSM2, SEC23B, CCDC93, VPS54, PUM1, GOLGA7, RAB7B, SEC24D, AP3B2, SEC13, SEC24C, ERGIC1, GOLGA3, VAMP7, NBAS, PRKD1, STX17, VAMP4, MYO1B,
RAB6A, TXNDC5, RAB1B, STX6, SCYL1, VAMP2, RAB10, SCFD1, GOLGA4, TMED10, VAMP3, ATP9B, HSPA8, RANGRF, KIF16B, VCP, DOP1B, EPS15, SNX1, CNIH4, AP1M1, DNAJC6, RGPD2, RAB14, ZW10,
RAB41, PICK1, SPAST, RBSN, SH3GL2, HTT, BBS2, GOSR2, TBC1D20, AP1S2, RAB35, TBC1D14, OPTN, COG7, VAPA, DNM2, GCC1, TMEM115, NRBP1, GBF1, STX10, CYTH3, BCAP31, VPS13A, SNX8,
GABARAPL2, EXOC2, SEC22A, ARFGAP1, ARL3, COG5, RINT1, TEX261, LMAN1, MACF1, TMED2, COG2, STEAP2, LMAN2, MON2, SCAMP2, RAB33B
